# ZNF71 (zinc finger protein 71)

Organism: Homo sapiens
Source: ChEA3 tissue library, urinary
Content: genes co-expressed with the factor in samples of this tissue

Co-expressed genes (300):
ZNF416, EIF2B2, C20orf204, SLX4, ELOA, RFLNB, SLC35G2, LL22NC03-80A10.6, SKOR1, MLLT11, MGAT2, ACBD6, ZNF286B, DIPK1B, PTPN9, KLHL18, AC093724.2, EXO5, SMAD1, CENPBD1P, DPH3, CDK2AP1, RGMB, SNCAIP, SLC25A1P5,
TUBA1A, AMMECR1L, RPL13AP7, ZSCAN32, PRRT3, TNFRSF10D, ZKSCAN2, ADAMTS7P4, ATP13A2, RP11-322E11.6, RPL13AP25, ZNF778, EXTL3, MOCS3, ZCCHC18, KCNJ4, NANOS1, FUT4, XKR5, KTI12, TSSK2, DISC1, PPM1F, AC003002.6, RFX4,
CROCCP2, SHQ1, VASH1, ZNF550, IQCC, LINC00680, EPHX4, MED6, ZC3H10, ADSL, MRPL36, BEAN1, ZNF805, B3GALT6, LINC03124, SIAH1, ZNF718, BEND3P3, RCL1, DCTN5, TMEM200C, L3MBTL2, RBFA, PIGBOS1, GPN1,
ZBTB45, MNAT1, EEF2KMT, TMEFF1, TRMT44, RP11-113K21.3, RIOX1, ZNF543, C3orf38, DET1, MLIP, SPDYE12, INSL6, ZNF839, POLR1H, SUV39H1, ZBED4, AC093616.4, CH17-13I23.3, GPR161, CHSY3, FBXW8, LARP6, TMED7-TICAM2, TIRAP,
SNAPC1, MANEAL, PRSS3, UCHL3, MAP1LC3B2, ZNF629, VWFP1, ZNF761, L3MBTL3, CCDC28B, ESYT1, NOG, POLR3D, GABPB1, FAM86HP, MRPS31P4, ZNF526, ZNF256, ARMC5, UBE2Q2P1, TMSB15B, BRD3OS, ZNF596, TBC1D26, GTF2IP12,
CTD-2116N17.1, HAUS2, AC002429.5, CSNK1G1, ZFP64, NKX6-2, ZNF813, DDX19B, NUTM2B, LRRC8B, PPP2R2D, PALD1, DNAJC9, RP11-381O7.3, RPL23AP53, DCP1A, ERCC8, RP11-15H20.8, SLC25A51, FRG1HP, SPNS1, AC005838.2, LUZP1, SMURF2, FOXO3B,
MKRN3, NKAPP1, NOL12, ACYP2, AGAP14P, TMEM231, KRABD4, MCPH1, CNIH3, WDR24, BTNL10P, CTB-75G16.1, FAM90A12, ZRANB1, PKD2L2, WASHC2EP, KDM8, RP11-382A20.3, EXD2, STRIP1, AC093642.5, RP3-461F17.3, SMIM8, FADD, NKIRAS2,
LINC00674, MTHFD1L, OR7E13P, ZNF410, ZC3H12B, RP11-849H4.2, ZNF23, NUTF2, BMS1, RPP38, VMA12, UBOX5, RP13-726E6.2, MYLK2, ZBTB32, VDAC1P8, MRPS31P5, TRPV2, FAM53C, ALX3, CENPV, RP11-69H7.2, CCNQ, LRRC41, TRGV3,
PTCHD3P1, RP11-465B22.3, MTRF1L, RP1-283E3.4, RAB40AL, RCN1, NBPF1, C3orf80, MAZ, WASHC2FP, RPS6KB2, EMC1, ANGPT2, ADAT1, SUGT1P1, ZNF786, PGM3, ZNF286A, PRIM2, ADAM21, EEF1DP2, GLUD1P3, ATE1OSP, SPECC1L-ADORA2A, CSNK2A1,
RP11-113D6.10, GNPNAT1, ZNF699, EDC4, RP11-318K12.3, RP11-464D20.2, CD101, RP11-104G3.2, PFN1P8, SLC71A3P, DCUN1D2, PDE4DIPP4, CTD-3138B18.4, INKA2, PGA4, GAPDHS, AC092835.2, WRN, TSPAN11, ABCB4, ABL2, HSPA14, FAM182B, TANGO6, ZNF74,
CHRNB2, TAF5L, AC018735.1, GFOD3P, JRK, KNOP1, LSM1, E2F4, HNRNPA1P62, CASP8AP2, RP11-252A24.2, GRAPL, MISFA, SLX1B, TAL1, RP11-15B24.5, REP15, RRP7A, MFAP3, PCDHGA11, SUGT1P3, CCDC86, OVCA2, SNRPCP9, CERS1,
LINC00431, MCUB, CTTNBP2NL, AC010980.2, ZNF792, KRT18P12, RP11-456J20.1, BMS1P10, ZNF174, PHF24, ULK4P3, PRMT2IP, STPG4, PTX3, WDR89, FAM86B2, ZNF705EP, RPS15P5, FAM86DP, MIPEPP3, NOL10, MBL1P, SLC35E4, SENP8, NPPA
